Organism: Escherichia coli K-12
Source: Gene Ontology annotations
Aspect: biological process
Evidence codes: IBA biological aspect of ancestor; IGI genetic interaction; IMP mutant phenotype

Genes annotated directly (4):
- fdhF (formate dehydrogenase H): acts upstream of or within, IMP PMID:30885932
- aegA (putative oxidoreductase AegA): acts upstream of or within, IGI with ygfT PMID:30885932 | involved in, IBA
- ygeV (putative sigma(54)-dependent transcriptional regulator YgeV): acts upstream of or within, IMP PMID:30885932
- ygfT (putative oxidoreductase YgfT): acts upstream of or within, IGI with aegA PMID:30885932

GO term: urate catabolic process
The chemical reactions and pathways resulting in the breakdown of urate, the anion of uric acid, 2,6,8-trioxypurine.
Identifier: GO:0019628
Synonyms: urate breakdown; urate catabolism; urate degradation; uric acid catabolic process
Parent terms: is a small molecule catabolic process; is a urate metabolic process; is a purine-containing compound catabolic process
